Organism: Homo sapiens
Source: ChEA3 tissue library, osteoblast
Content: genes co-expressed with the factor in samples of this tissue

Co-expressed genes (300):
BAALC, GDF5, MTND4LP30, SMKR1, ENPP1, ENG, ADAMTSL1, PDGFC, HS3ST1, FIP1L1, KRTAP1-1, ETV1, SERTAD2, IRX5, ITGB7, GRIN2A, IRX3, NHS, KRT19, CST6, KRTAP2-2, TMEM233, STIM2, SEMA7A, ITPK1,
GOLM1, RIN1, CLBA1, RPTN, TMT1B, GREM2, ZNF209P, LMNA, RTN4RL1, SUB1P3, KCNK2, SH3BGRL3, P2RY6, SELENON, ITGA10, SLC14A1, SOX9, CCDC74B, FMN1, PLA2G5, PDIA6, APOA1, EGR3, GDF5-AS1, RFX8,
SCARA3, AC037482.2, RARG, AC005041.11, RP11-413E6.2, DDOST, MTND4P35, AP001258.5, GJB2, RAB36, TNFRSF19, DOT1L, RP11-147K6.1, CNGA3, USP32P3, LRRC73, BIN3, ADAMTS8, SEMA3A, SNED1, PCDHGC5, RPS4XP1, NEK6, AGPAT3, SH2D4A,
VASN, MMP2, KRTAP1-5, KRT23, CEP250, GCSHP4, PRR7, FRMD7, AXL, MSTO2P, MTCO1P53, ROS1, SNRPD2P1, ACTG1P11, ACTG1P2, HNRNPDP1, HNRNPA1P42, TXLNB, LRRN1, RPGRIP1L, VAV2, SFTPA1, RCC2P1, IQSEC2, AC098614.2,
SDC4, RP4-733B9.1, VEGFC, COLEC12, SHROOM2, OCSTAMP, TRIM60P17, AC005019.2, GLB1L, CXADRP1, LLNLF-176F2.1, IGHM, RP3-467N11.2, NFATC1, RP11-216M21.4, RNGTTP1, EPG5, COL6A3, RCN3, RP11-536C10.26, HAS2, SPDYE21, C1GALT1, SMAD3, ANXA2P3,
USP36, CD74, SFSWAP, BTBD6P1, THEM4, IGKC, WBP1LP8, MRAP2, RPS4XP23, SMPD1, THY1, VIM, XPOTP1, EIF4A1P8, SPAG17, RPS3AP54, SLC20A1, FAM111A, AKR1C4, GAPDHP63, TRIOBP, DYNLL1P4, IL17RD, AC104076.2, CDC42P4,
PLEKHH1, ZFYVE28, HLA-DRB3, HNRNPA1P49, TNC, DIRAS1, PTTG3P, HLA-DRA, RP11-844P9.2, PLSCR5, HNRNPA1P31, EIF4EBP2P1, IGKJ3, RP11-162D9.1, RP11-681H10.1, RP11-753G20.2, RP11-193H5.2, IGHV3-23, AMY2A, LYPLA1P2, ACE2, ZNF861P, OR4A7P, CDK20, ARFGAP1,
CYB561, IL16, ZNF519P4, MIOS, FHOD1, PABPC1P9, RP11-81A1.3, AC009414.1, CFAP99, LIMK1, CPLX3, IGKV3-15, CTC-340A15.1, TULP3, PPARD, ADGRF5P2, CEP170B, HSPA8P9, GALNS, FAM234A, CYP3A4, PIN4P1, RP11-107C10.1, RASA1, MTND4P24,
PROSER1, NFIX, HMGB1P9, AHRR, TP63, P3H3, DENND6B, SERPINB3, GCNT1, SLC25A39P2, HNRNPA3P10, RP13-766D20.1, JCHAIN, KRT31, SEC14L2, TUBB8P3, MT-CO2, RP11-1112G13.3, NRP1, MET, RPL36AP55, PHLPP2, IGKV1D-39, PTPN18, MOXD1,
NPIPB3, ABHD2, ILF2P2, DNALI1, SIRT7, MYO18A, RP11-206L10.2, PCOLCE, RP11-385M4.3, ANKMY1, PROSER3, FERMT1, RP3-418A9.3, RP11-549B18.3, MMP24OS, MS4A1, LDB2, PABPC1L, CYP4F35P, PHLDA1, NFKBID, GSC2, ARL4AP1, FGF5, RP4-775C13.1,
C1QL2, IFI30, RP11-34P13.15, RP13-235E23.1, CD109, MATCAP1, PLD5, SAMD4B, SLC9A5, MT-ND4, RP11-6F2.3, RP11-390G14.1, IQCK, CCKAR, ZMAT4, IFT57, LTBP2, CATSPERH, CALR, KLKB1, SCFD2, MTCO3P16, ZACN, POU5F1P3, RP11-703I16.3,
JMJD8, CCDC57, PSMC1P8, SYNE4, IRX2, DUSP18, CEP164, RP11-401L13.4, IGHV1OR15-6, CCDC191, ZNF285CP, NMT2, CTB-50L17.2, RPL29P28, TMEM119, TMEM131, TSPY5P, PLEC, LOXL1, ANKRD35, CACNA2D1, RP11-109M19.4, RP11-389O22.4, HGF, MFHAS1

Transcription factor: TCF7 (transcription factor 7)
